protein methylesterase activity
Sus scrofa, Gene Ontology annotations

Catalysis of the reaction: protein amino acid methyl ester + H2O = protein amino acid + methanol.

Identifier: GO:0051723
Synonyms: protein carboxylic ester hydrolase activity
Parent terms: is a carboxylic ester hydrolase activity; is a catalytic activity, acting on a protein
Aspect: molecular function
Evidence codes: IBA biological aspect of ancestor; IEA electronic annotation

Genes annotated directly (1):
- PPME1 (protein phosphatase methylesterase 1): enables, IEA; IBA
